Gene set: PMC10530616__F15
Species: Homo sapiens
Database: Harmonizome dataset PFOCR Pathway Figure Associations 2024
Description: Schematic illustration for the effects of Actinidia deliciosa (kiwi) extract on pathways related to T2DM (Pathway Figure Optical Character Recognition, )
Study: PMC10530616
Link: https://pfocr.wikipathways.org/figures/PMC10530616__F15.html
Set type: pathway
Association: protein-pathway associations extracted from figures in published literature
Measurement: association by literature curation

Genes (8):
- BAD (BCL2 associated agonist of cell death)
- CAT (catalase)
- GSK3B (glycogen synthase kinase 3 beta)
- KEAP1 (kelch like ECH associated protein 1)
- PDK1 (pyruvate dehydrogenase kinase 1)
- PTEN (phosphatase and tensin homolog)
- SIRT1 (sirtuin 1)
- STAT3 (signal transducer and activator of transcription 3)
